Splenic Stromal Cell (non-FRC/non-FDC) - Spleen
Homo sapiens, Enrichr library HuBMAP ASCTplusB augmented 2022

Set type: marker genes of a cell type
Resource: https://hubmapconsortium.github.io/ccf-asct-reporter/

Genes (112):
IGHV3-11 EPN2 CD22 IGKV3-11 FCER2 HMOX1 IGKV1D-39 TINAGL1 THY1 FAM222A IGKV3-20 SPIB TNFSF11 CLEC17A IGHV3-7 ADRA2B NFAM1 CXCL13 IGLV6-57 MYO7B NRSN2 IGLV3-19 TNFRSF13B IGLC1 FCRL2
THBD IGHV1-18 KLHL14 IGLV2-8 SLC45A1 KRT8 RGS5 TNFRSF13C TLR10 IGHV4-39 ESAM CR1 ASAP3 TNS2 NGFR CNOT12 IGLV2-11 C1orf115 EMILIN1 BEST4 ENG VASN PLEKHG1 PLEKHA4 LYL1
MAP3K6 BHLHE41 IGHV5-51 PCOLCE LOXL1 IGKV4-1 CD19 MADCAM1 ARHGAP8 PHETA1 CD1D RRAS LAMA5 CLMP SELENOM SCARF2 UPK3B IGLV3-9 IGHV3-74 TTC39A CTSF IRF6 IGHV3-48 ID1 IGKV3-15
IGLV1-47 IGLC3 MS4A1 SLC15A3 KRT18 LAMA1 COL18A1 IGLV1-51 TLR4 HID1 TEAD3 FCRL5 ABLIM2 IGKC FCRL1 FCRLA PDPN PARM1 C1QA DIPK2B CR2 MS4A7 ETNK2 DENND5B IGLV2-23
IGHV3-15 GRTP1 IGHV3-21 BACE2 DPYSL3 ABCB4 COBLL1 HYAL1 IGHV3-33 IGKV1-5 PRICKLE1 TBC1D9
